microRNA set: SSBP3
Species: Homo sapiens
Database: miEAA, NPInter mature

microRNAs (41):
- hsa-miR-1253
- hsa-miR-1324
- hsa-miR-1468-5p
- hsa-miR-186-3p
- hsa-miR-211-5p
- hsa-miR-2110
- hsa-miR-2115-3p
- hsa-miR-214-3p
- hsa-miR-296-3p
- hsa-miR-29b-1-5p
- hsa-miR-3065-3p
- hsa-miR-3122
- hsa-miR-3153
- hsa-miR-3158-3p
- hsa-miR-3185
- hsa-miR-3190-5p
- hsa-miR-3202
- hsa-miR-335-3p
- hsa-miR-361-3p
- hsa-miR-377-3p
- hsa-miR-4282
- hsa-miR-4298
- hsa-miR-501-3p
- hsa-miR-519c-3p
- hsa-miR-548c-3p
- hsa-miR-548d-3p
- hsa-miR-548t-5p
- hsa-miR-570-3p
- hsa-miR-595
- hsa-miR-597-5p
- hsa-miR-605-5p
- hsa-miR-608
- hsa-miR-635
- hsa-miR-6835-3p
- hsa-miR-7-1-3p
- hsa-miR-7-2-3p
- hsa-miR-761
- hsa-miR-877-3p
- hsa-miR-922
- hsa-miR-92a-2-5p
- hsa-miR-96-3p
